Organism: Homo sapiens
Source: Harmonizome dataset DisGeNET Gene-Disease Associations
Set type: disease
Association: gene-disease associations curated from genetic association studies
Measurement: genetic association by data aggregation from genome-wide association and other genetic association studies

Genes (8):
AGT, AGTR1, FBN1, MMP3, MMP9, NOS3, NOTCH1, SLC3A1

Gene set: Aortic Root Dilation
Link: https://www.disgenet.org/browser/0/1/0/C1866956
